delta beta^0^ Thalassemia
Homo sapiens, DisGeNET, all sources

UMLS: C0271986
Class: Disease or Syndrome

Score below 0.1, mostly text-mined (10):
HBB, HBA1, HBA2, HBD, HBG1, HBG2, PSMB6, YY1, HBFQTL2, DLL1
